CPL304110
Homo sapiens, Probes & Drugs

Targets (9):
- AURKA (aurora kinase A): biochemical pActivity 6.7
- FGFR1 (fibroblast growth factor receptor 1): biochemical pActivity 9.12
- FGFR2 (fibroblast growth factor receptor 2): biochemical pActivity 9.3
- FGFR3 (fibroblast growth factor receptor 3): biochemical pActivity 8.52
- FGFR4 (fibroblast growth factor receptor 4): biochemical pActivity 7.06
- FLT3 (fms related receptor tyrosine kinase 3): biochemical pActivity 6.76
- JAK2 (Janus kinase 2): biochemical pActivity 5.99
- KDR (kinase insert domain receptor): biochemical pActivity 7.18
- PDGFRB (platelet derived growth factor receptor beta): biochemical pActivity 6.46
